# short-rib thoracic dysplasia 18 with polydactyly

Organism: Xenopus laevis
Source: Alliance of Genome Resources disease annotations
Evidence codes: IEA electronic annotation

An asphyxiating thoracic dystrophy that has material basis in homozygous mutation in the IFT43 gene on chromosome 14q24.

Associated genes (1):
- ift43.L (intraflagellar transport 43 L homeolog): implicated via orthology, IEA based on IFT43 (Hsa)

Identifier: DOID:0080293
Synonyms: SRTD18
Parent terms: is a asphyxiating thoracic dystrophy; is a autosomal recessive disease
